GO term: serotonergic neuron axon guidance
Species: Mus musculus
Database: Gene Ontology annotations
Description: The chemotaxis process that directs the migration of an axon growth cone of a serotonergic neuron to a specific target site in response to a combination of attractive and repulsive cues.
Identifier: GO:0036515
Synonyms: 5-HT axon guidance; serotonergic axon guidance
Parent terms: is a axon guidance
Child terms with annotated genes: chemoattraction of serotonergic neuron axon (1)
Aspect: biological process
Evidence codes: IMP mutant phenotype

Genes annotated directly (4):
- Celsr3 (cadherin, EGF LAG seven-pass G-type receptor 3): involved in, IMP (occurs in hindbrain) PMID:21106844
- Fzd3 (frizzled class receptor 3): involved in, IMP (occurs in hindbrain) PMID:21106844
- Pcdhac2 (protocadherin alpha subfamily C, 2): acts upstream of or within, IMP (occurs in hippocampus) PMID:29162883; IMP (occurs in main olfactory bulb layer) PMID:29162883
- Vangl2 (VANGL planar cell polarity 2): involved in, IMP (occurs in hindbrain) PMID:21106844

Further genes annotated to more specific terms (1):
- Wnt5a (WNT family member 5A)
